# MP_DECREASED_SUSCEPTIBILITY_TO_BACTERIAL_INFECTION_INDUCED_MORBIDITY_MORTALITY

Organism: Mus musculus
Source: MSigDB 2026.2.Mm, Mammalian Phenotype Ontology

reduced likelihood that an organism will display the expected moribund state caused by a bacterial invasion or from components of or toxins produced by bacteria

Members (44):
Adgre5 Akr1c13 Antxr2 Apcs Casp12 Ccr1 Cd14 Cd47 Ctsg Cxcl5 Cxcr2 Cyld Elane Fcmr Gpr108 Gucy2c Hectd3 Icam1 Ifi35 Il15 Mycl N4bp1 Nfkbib Nmi Otud7b
Pglyrp2 Pilrb1 Pla2g7 Plekha7 Plekhm2 Ptpn6 Rag2 S100a9 Sdc1 Sec1 Siglech Spp1 Sros1 Tap1 Terf2ip Tlr2 Tnfsf10 Usp15 Vtcn1

Exact source: MP:0009789
